# progressive myoclonus epilepsy 6

Organism: Homo sapiens
Source: Rat Genome Database disease ontology annotations
Evidence codes: IAGP association of genotype and phenotype

A progressive myoclonus epilepsy characterized by onset of ataxia in the first years of life, followed by action myoclonus and seizures later in childhood, and loss of independent ambulation in the second decade that has material basis in homozygous or compound heterozygous mutation in the GOSR2 gene on chromosome 17q21.32.

Genes annotated directly (1):
- GOSR2 (golgi SNAP receptor complex member 2): IAGP from OMIM

Identifier: DOID:0111449
Synonyms: EPM6; GOSR2-related progressive myoclonus ataxia; North Sea progressive myoclonus epilepsy; PME type 6; progressive myoclonic epilepsy 6; PROGRESSIVE MYOCLONIC EPILEPSY TYPE 6
Parent terms: is a autosomal recessive disease; is a progressive myoclonus epilepsy
